Organism: Homo sapiens
Source: TransmiR v3, ChIP-seq

Level 1: binding at a predicted promoter (45):
hsa-mir-6505, hsa-mir-12136, hsa-mir-7-3, hsa-mir-626, hsa-mir-564, hsa-mir-3913-2, hsa-mir-4706, hsa-mir-558, hsa-mir-4441, hsa-mir-3913-1, hsa-mir-1302-10, hsa-mir-4660, hsa-mir-3680-2, hsa-mir-5047, hsa-mir-1538, hsa-mir-4522, hsa-mir-4440, hsa-mir-335, hsa-mir-21, hsa-mir-5696, hsa-mir-4638, hsa-mir-340, hsa-mir-4503, hsa-mir-3145, hsa-mir-6752,
hsa-mir-6859-2, hsa-mir-4726, hsa-mir-8075, hsa-mir-5093, hsa-mir-4734, hsa-mir-4716, hsa-mir-3064, hsa-mir-2467, hsa-mir-146b, hsa-mir-4793, hsa-mir-153-1, hsa-mir-422a, hsa-mir-6775, hsa-mir-7161, hsa-mir-5703, hsa-mir-4785, hsa-mir-1302-3, hsa-mir-6753, hsa-mir-4437, hsa-mir-1301

Level 2: binding at a promoter supported by high-throughput data (74):
- hsa-mir-3140
- hsa-mir-6781
- hsa-mir-5009
- hsa-mir-6847
- hsa-mir-877
- hsa-mir-3662
- hsa-mir-320a
- hsa-mir-1914
- hsa-mir-3651
- hsa-mir-3130-2
- hsa-mir-4451
- hsa-mir-5001
- hsa-mir-642a
- hsa-mir-5697
- hsa-mir-6803
- hsa-mir-3157
- hsa-mir-6878
- hsa-mir-5091
- hsa-mir-2277
- hsa-mir-5006
- hsa-mir-4438
- hsa-mir-6512
- hsa-mir-630
- hsa-mir-586
- hsa-mir-6759
- hsa-mir-4782
- hsa-mir-1287
- hsa-mir-6862-1
- hsa-mir-3684
- hsa-mir-1278
- hsa-mir-6859-3
- hsa-mir-4721
- hsa-mir-499a
- hsa-mir-4774
- hsa-mir-6804
- hsa-mir-933
- hsa-mir-4646
- hsa-mir-4771-2
- hsa-mir-6812
- hsa-mir-6866
- hsa-mir-1236
- hsa-mir-6802
- hsa-mir-1289-1
- hsa-mir-6844
- hsa-mir-6125
- hsa-mir-4512
- hsa-mir-4434
- hsa-mir-632
- hsa-mir-1253
- hsa-mir-4448
- hsa-mir-3115
- hsa-mir-6766
- hsa-mir-4453
- hsa-mir-4727
- hsa-mir-30d
- hsa-mir-5094
- hsa-mir-2909
- hsa-mir-7111
- hsa-mir-6516
- hsa-mir-4707
- hsa-mir-5089
- hsa-mir-6514
- hsa-mir-3128
- hsa-mir-4744
- hsa-mir-647
- hsa-mir-4470
- hsa-mir-762
- hsa-mir-3680-1
- hsa-mir-3146
- hsa-mir-3646
- hsa-mir-3192
- hsa-mir-4485
- hsa-mir-4506
- hsa-mir-30b

Transcription factor: IKZF5 (IKAROS family zinc finger 5)
